# synaptic transmission, dopaminergic

Organism: Xenopus tropicalis
Source: Gene Ontology annotations
Aspect: biological process
Evidence codes: IBA biological aspect of ancestor

The vesicular release of dopamine. from a presynapse, across a chemical synapse, the subsequent activation of dopamine receptors at the postsynapse of a target cell (neuron, muscle, or secretory cell) and the effects of this activation on the postsynaptic membrane potential and ionic composition of the postsynaptic cytosol. This process encompasses both spontaneous and evoked release of neurotransmitter and all parts of synaptic vesicle exocytosis. Evoked transmission starts with the arrival of an action potential at the presynapse.

Genes annotated directly: involved in, IBA (4):
th2, adora2a, snca, fbxw8

Further genes annotated to more specific terms (1):
- slc6a2 (solute carrier family 6 member 2)

Identifier: GO:0001963
Synonyms: dopaminergic synaptic transmission
Parent terms: is a chemical synaptic transmission
Child terms with annotated genes: dopamine uptake involved in synaptic transmission (1)
